# (R)-DRF053 dihydrochloride

Organism: Homo sapiens
Source: Probes & Drugs

Targets (15):
- CDK9 (cyclin dependent kinase 9): cellular pActivity 5.1
- CCNB1 (cyclin B1): biochemical pActivity 6.66; cellular pActivity 5.43
- CDK5R1 (cyclin dependent kinase 5 regulatory subunit 1): biochemical pActivity 7.1; cellular pActivity 6.67
- CDK1 (cyclin dependent kinase 1): biochemical pActivity 6.66; cellular pActivity 5.43
- CCNA2 (cyclin A2): biochemical pActivity 6.54
- GSK3A (glycogen synthase kinase 3 alpha): biochemical pActivity 5.39
- CCNH (cyclin H): cellular pActivity 6.08
- GSK3-BETA: biochemical pActivity 5.39
- CCNE1 (cyclin E1): cellular pActivity 7.03
- MNAT1 (MNAT1 component of CDK activating kinase): cellular pActivity 6.08
- CDK2 (cyclin dependent kinase 2): biochemical pActivity 6.54
- CCNT1 (cyclin T1): cellular pActivity 5.1
- CSNK1A1 (casein kinase 1 alpha 1): biochemical pActivity 7.85
- CDK7 (cyclin dependent kinase 7): cellular pActivity 6.08
- CDK5 (cyclin dependent kinase 5): biochemical pActivity 7.1; cellular pActivity 6.67
